Organism: Homo sapiens
Source: MSigDB 2026.2.Hs, GO biological process

Members (31):
PLD6, MESP1, CRIPTO, TDRD7, TDRD1, DCANP1, FZD5, TBXT, WNT7A, WNT1, HOXD8, STIL, MESP2, SMAD2, RIPPLY1, BASP1, CXXC4, WT1, TIFAB, NEUROG1, TASOR, WNT5A, PTCH1, COBL, CHRD,
TDRD5, SMAD6, TDRD6, TDRKH, RIPPLY2, TBX3

Gene set: GOBP_EMBRYONIC_AXIS_SPECIFICATION
embryonic axis specification
Exact source: GO:0000578
